Organism: Saccharomyces cerevisiae S288C
Source: Gene Ontology annotations
Aspect: biological process
Evidence codes: IMP mutant phenotype

Genes annotated directly (2):
- SUT2 (Sut2p): involved in, IMP (part of cellular response to starvation) PMID:26448198
- SUT1 (Sut1p): involved in, IMP (part of cellular response to starvation) PMID:23223039

Further genes annotated to more specific terms (13):
- DIG1 (Dig1p)
- DIG2 (Dig2p)
- FKH1 (forkhead family transcription factor FKH1)
- FKH2 (forkhead family transcription factor FKH2)
- IME4 (mRNA (N6-adenosine)-methyltransferase)
- KAR4 (Kar4p)
- MUM2 (Mum2p)
- NRG1 (transcriptional regulator NRG1)
- NRG2 (Nrg2p)
- SFL1 (Sfl1p)
- SIP4 (Sip4p)
- SLZ1 (Slz1p)
- VIR1 (Vir1p)

GO term: negative regulation of filamentous growth of a population of unicellular organisms
Any process that stops, prevents or reduces the frequency, rate or extent of filamentous growth of a population of unicellular organisms.
Identifier: GO:1900429
Synonyms: down regulation of filamentous growth of a population of unicellular organisms; down-regulation of filamentous growth of a population of unicellular organisms; downregulation of filamentous growth of a population of unicellular organisms
Parent terms: is a negative regulation of filamentous growth; is a regulation of filamentous growth of a population of unicellular organisms
Regulates: negatively regulates filamentous growth of a population of unicellular organisms
Child terms with annotated genes: negative regulation of growth of unicellular organism as a thread of attached cells (13)
